Organism: Homo sapiens
Source: HGNC gene groups

Members (2):
- FUCA1 (alpha-L-fucosidase 1)
- FUCA2 (alpha-L-fucosidase 2)

Gene group: Alpha-L-fucosidases (FUCA)
Identifier: HGNC group 1653
Parent terms: subgroup of Glycoside hydrolase family
